# ZNF534 (zinc finger protein 534)

Organism: Homo sapiens
Source: ChEA3 tissue library, retina
Content: genes co-expressed with the factor in samples of this tissue

Co-expressed genes (300):
ZNF136, RBM11, ZNF14, FXYD1, NAP1L3, ZNF615, AC074141.1, PABPC5, ZNF671, PPM1B, ANKRD46, ZNF880, ZNF577, ZNF329, TMX4, GPRASP2, ZNF181, KIF21A, GPRASP1, KIAA0232, GPRASP3, ZNF540, ZNF763, GPM6B, TADA2A,
ZNF418, AKTIP, PNMA8A, YY1AP1, RP11-54D18.2, ALDH6A1, ZNF555, DYRK1A, SPOP, RAB39B, SERINC1, RABEP1, ZNF536, PCMTD2, PJA2, PCYT1B, SMIM10L2A, RNF19A, ZNF304, ZNF700, ZNF780B, CIRBP, MAGEE1, MOSMO, SLC39A6,
CCSAP, MTMR3, WBP2NL, TSPAN3, RNF20, ZNF772, SYT9, TRPV1, ZNF25, FBXO3, ZNF844, NAP1L2, CLPX, FBXL5, TTBK2, ZNF134, AKAP7, RBSN, ZNF24, LAMTOR3, PDE4B, ZNF420, KCTD7, SSX2IP, TRIM36,
ZNF274, PRPSAP2, ZNF606, RABGAP1, ATXN7L3B, EPB41L5, LETM1P2, ZNF230, ACBD5, TENM1, NAPSB, SAXO6, SLC23A2, CALM1, ACOX1, ZNF287, PFKFB2, CTD-2245F17.3, PRKCB, LRRC49, ANKRD12, SLU7, BRWD1, TUB, ZNF253,
APH1B, CLDN12, TDRD3, ZNF649, SEC62, WNK3, FRMD5, PNPLA8, ZNF417, ZNF709, CHD6, BBS2, EGFL6, HMGCLL1, TXNDC16, ABCG1, PPIG, HHATL, ZIK1, ZNF776, ZNF841, ZNF432, KIFAP3, ZNF569, DENND4A,
ZNF790, AMZ2P1, ZNF737, TARS3, XIAP, USP32, RD3L, MATCAP2, KDM3B, CRY2, SERF1B, PFKM, AC074141.3, ZNF582, S100A1, KLHL15, ZNF211, SLC9A6, MTURN, BEX4, MSANTD4, TAFA5, SNN, UQCRC2, ZNF791,
USP51, ZNF461, DSTYK, UFSP2, LONRF2, SLC40A1, LRRC37A16P, COX11, CCDC191, TMED4, FAM161A, FBXO34, ATP6V1A, TRPC1, BIVM-ERCC5, PER3, SRPK2, AMD1, UBL3, HSDL1, ATAD1, RP5-1028K7.3, IFT46, CDS2, EID2B,
TMCC1, ZNF229, AMY2B, TTC3, URI1, HOOK1, CLCN4, CADM2, PRSS35, KLHDC1, CEP70, DOP1A, YPEL2, ZNF543, INTS4P2, KAT8, FBXO21, ZFP14, MORC3, RGPD6, SBF2, FAM89A, TRAPPC8, ABHD17B, PTN,
FIP1L1, PRKACB, NRIP1, ARHGAP12, WDR47, MTNAP1, LONP2, IGSF11, RP13-33H18.1, STAG2, TBCCD1, VN1R1, TCP10L, BTBD3, ZNF570, MICU3, ZMYND11, RP11-849F2.7, NDUFA5, CAB39L, FAM8A1, SPON1, MYNN, KCNAB1, RALGAPA1,
FAM219B, ZNF227, TMEM245, EZH1, OLFM3, CACNA1F, USP16, NEXMIF, BEX2, C2orf72, ANKMY2, LNP1, TTC33, SYP, CRKL, ZFP1, RNF170, CAMSAP1, RGS16, MSI2, ZNF491, ZNF544, PIKFYVE, RBM18, RP5-1022E24.6,
EPCIP, RMND5A, HEPN1, RCHY1, TTLL1, KIF3A, BBS4, RSBN1L, FAM171B, GATM, PHLPP2, ZNF433, MTSS1, DIPK1C, TTC3P1, HEATR5B, PDK3, SLC4A10, AFTPH, ZNF302, PJA1, COPG2, MFSD8, GLUL, USP9YP14,
EPM2AIP1, PEX11A, SARAF, ARPIN-AP3S2, DHTKD1, HERC3, NDRG2, UNC13B, FUT5, RBMXL1, KCNA5, CFAP91, CFAP47, MINAR1, ZNF132, HECTD1, KBTBD3, YTHDC1, IFT88, GKAP1, TMEM196, SV2B, ADD3, AC025335.1, CBX7
